IRX4 (iroquois homeobox 4)
Homo sapiens, ChEA3 tissue library, adipose

Content: genes co-expressed with the factor in samples of this tissue

Co-expressed genes (300):
PFN1P11 HSP90AA5P PSMC1P3 RP11-177C12.4 DAZAP2P1 PPP1R2P6 RP11-288C17.1 PTP4A1P2 RP11-416L21.2 RAP1AP KLF2P3 CNN2P10 ST13P18 HNRNPH1P3 RP11-615I2.3 RP11-956A19.1 HMGB1P12 VTA1P2 PHF2P2 RP11-616L12.4 BRWD1P1 HSP90AB6P AL138479.3 RP11-355K23B.1 RAP1BP1
KRT8P24 RP5-836E8.1 CDV3P1 DNAJA1P5 CTB-1I21.2 HSPA1L FCF1P6 RP11-129H15.4 RP11-334L9.1 CFL1P4 RP11-804H8.5 AC017081.2 ARL2BPP2 SAR1AP1 HLA-DRB8 RP11-1084J3.1 RP11-385M4.2 RP11-447H19.1 NKX2-1 MYL6P5 DNAJA1P3 AC078899.1 ACTG1P21 ACTBP11 CTNNA1P1
PKP4P1 PTMAP8 RP11-481K9.4 BIN2P2 RP5-972B16.2 UBBP1 SEC14L3 SHC1P1 HSPD1P7 RP1-28C20.1 RP11-367J7.4 GNAI2P1 PRPF38AP1 EIF4HP1 RP6-218J18.2 CALM2P3 HNRNPA1P64 FLT1P1 MSNP1 ACTBP2 SEC14L4 CTD-2501O3.2 RP11-267N12.2 RP11-137N23.1 KRT8P45
TUBAP2 AC091654.7 RP11-512F24.1 RP11-641C17.1 RP11-301G21.1 TUBB4BP2 UBBP4 RP4-580O19.2 RP3-437C15.1 DPH3P1 SEPTIN7P8 RP11-30P6.1 AC139143.2 RP11-166J22.1 CDC42P5 RP11-39C10.1 CTD-2200P10.1 AC005795.1 TUBB8P6 RP11-641A6.5 RP11-730G20.2 ACTBL2 HSP90B2P VTI1BP3 RP11-963H1.1
RP11-759L5.2 POTEJ YWHAQP7 HNRNPA3P15 CBX3P5 HNRNPA1P56 TBPL2 RP11-795H16.2 SUMO4 GSTA7P ACTR3P3 C1GALT1P1 ACTG1P11 ACTG1P2 CTD-2350C19.5 AC125238.2 RP11-815J4.5 EIF1P4 RP11-574M7.2 CCT5P2 KRT18P43 CTC-512J14.7 PDIA3P1 RPL21P6 B3GNT2P1
ARL6IP1P1 TUBB1P1 HNRNPKP1 RP11-161H23.10 RP11-417L14.1 EEF1A1P27 HMGN2P40 RPS23P7 RP11-77I22.4 CTC-448F2.3 EFCAB14P1 BTBD10P1 SUMO1P1 ENTR1P2 BZW1P1 RP1-3E10.2 EIF4A1P6 RP11-618N24.1 RP11-452K20.1 YWHAEP5 RP11-252I13.1 BTF3L4P3 NUCKS1P1 RP11-482L11.1 HNRNPA1P46
RP11-490K7.1 HNRNPKP3 RP11-369G6.2 RPL10L RP11-305L7.5 LARP4P DDX6P1 RP11-28P17.3 CLIC1P1 HNRNPA1P18 ZFYVE9P1 CTB-85P21.1 H3-5 MAPRE1P1 RP5-934G17.6 CTD-2313D3.1 EIF5P1 AC113404.1 PON1 RP13-75G22.1 ACTG1P9 RP11-90H3.1 RPS19P1 RPL10P1 LGI3
RPL7P11 SFTA3 RPSAP31 RP4-775C13.1 PFN1P1 RP11-430C1.2 PSMC1P11 RP11-1217F2.1 RPL5P29 RP4-803A2.1 HNRNPA3P2 GRK6P1 WDR82P2 RP11-1012A1.7 ACTN4P1 PTBP1P RPL18P13 RP3-486I3.4 AC009502.1 RP11-314A15.2 UBE2D3P1 NPM1P46 B3GAT3P1 VDAC2P2 RPS3AP22
HNRNPA1P43 RP5-854E16.2 EIF1P7 PPP1R2P5 CDK7P1 MYL6P2 RP1-22N22.1 CTD-2102P23.1 SDC4P RP1-182O16.1 CAP1P2 RP11-382J24.2 PABPC3 CTD-2122P11.1 RP11-560G2.2 RP11-666O2.5 PSMC1P8 BRAFP1 HLA-K HNRNPCP10 HNRNPH1P2 RPS4XP10 RP11-392C20.1 PABPC1P10 PKLR
RP11-829H16.2 HLA-G CCNQP1 CCT4P1 SLC34A2 EEF1A1P29 RP11-286H14.4 POTEKP AC009263.2 PTMAP2 RPL7P57 RAB6C RP11-676M6.1 RP11-343B5.1 IMPDH1P11 RP11-241J12.3 AC010492.2 RP11-147K6.2 SLC25A5P5 TLK2P1 RP11-77P16.1 RP3-406A7.3 RP11-329A14.2 RP11-126D17.1 ATP6V1E1P1
RP11-265B8.5 SP3P RP11-272G22.2 TUBB4BP7 KLF7P1 NUS1P4 RPS15AP9 RP11-215P8.1 RPS4XP19 SEPTIN7P7 SNX6P1 EEF1A1P5 RP1-146I3.1 GBP6 TUBB8P9 RP3-406A7.1 RBM8B PROS2P ME2P1 HNRNPLP2 RP11-389O22.4 EIF3EP1 EEF1A1P15 RP11-296A18.5 RHBDF1P1
SLC31A1P1 RP11-104D3.2 RPL21P13 RP11-603K19.1 RP11-367O10.1 H3P38 RPL4P4 NPM1P43 RPL34P33 RP11-214N15.5 AC017079.3 SBF1P1 RP11-154D3.1 RP11-613H2.2 EIF4A1P10 KRT8P5 AC006445.6 EEF1A1P7 CYCSP48 CYP2F2P RP11-325P15.2 SNAP23P1 PRKAR1AP1 RPSAP25 EEF1A1P10
